Organism: Gallus gallus
Source: Gene Ontology annotations
Aspect: biological process
Evidence codes: IBA biological aspect of ancestor; IEA electronic annotation

Genes annotated directly (3):
- SYT4 (synaptotagmin 4): involved in, IBA; IEA
- SYT7 (synaptotagmin VII): involved in, IBA; IEA
- SYT9 (synaptotagmin IX): involved in, IBA; IEA

Genes annotated directly: involved in, IBA (9):
A0A8V1AB59, SYT1, SYT10, SYT11, SYT13, SYT15, SYT17, SYT6, SYT8

Further genes annotated to more specific terms (9):
DOC2B, RAB3A, CACNA1F, CACNA1G, RPH3AL, RPH3A, CACNA1S, CBARP, HYAL3

GO term: regulation of calcium ion-dependent exocytosis
Any process that modulates the frequency, rate or extent of calcium ion-dependent exocytosis.
Identifier: GO:0017158
Parent terms: is a regulation of regulated secretory pathway
Regulates: regulates calcium-ion regulated exocytosis
Child terms with annotated genes: negative regulation of calcium ion-dependent exocytosis (1); positive regulation of calcium ion-dependent exocytosis (8); regulation of calcium ion-dependent exocytosis of neurotransmitter (1); regulation of dense core granule exocytosis (2); regulation of acrosomal vesicle exocytosis (1)
